# 4-hydroxysphinganine ceramide fatty acyl 2-hydroxylase activity

Organism: Canis lupus familiaris
Source: Gene Ontology annotations
Aspect: molecular function
Evidence codes: IEA electronic annotation

Catalysis of the reaction: an N-(1,2 saturated acyl)-(4R)-hydroxysphinganine + 2 Fe(II)-[cytochrome b5] + 2 H+ + O2 = an N-(2R-hydroxyacyl)-4R-hydroxysphinganine + 2 Fe(III)-[cytochrome b5] + H2O.

Genes annotated directly (1):
- FA2H (fatty acid 2-hydroxylase): enables, IEA

Identifier: GO:0120521
Parent terms: is a fatty acid 2-hydroxylase activity
